Spinal Cord Compression
Mus musculus, Rat Genome Database disease ontology annotations

Acute and chronic conditions characterized by external mechanical compression of the SPINAL CORD due to extramedullary neoplasm; EPIDURAL ABSCESS; SPINAL FRACTURES; bony deformities of the vertebral bodies; and other conditions. Clinical manifestations vary with the anatomic site of the lesion and may include localized pain, weakness, sensory loss, incontinence, and impotence.

Identifier: DOID:9001553
Synonyms: compressive myelopathy; Conus Medullaris Syndrome; Conus Medullaris Syndromes; Extramedullary Spinal Cord Compression; spinal cord compressions
Parent terms: is a Spinal Cord Injuries
Evidence codes: IEP expression pattern; IMP mutant phenotype; ISO sequence orthology

Genes annotated directly (26):
- Adamts13 (ADAM metallopeptidase with thrombospondin type 1 motif 13): ISO PMID:22425718
- Amigo3 (adhesion molecule with Ig like domain 3): ISO PMID:23613963
- Ccl2 (C-C motif chemokine ligand 2): ISO from CTD PMID:15135227; ISO PMID:15855648
- Cd163 (CD163 antigen): disease progression, ISO PMID:23775900
- Chst14 (carbohydrate sulfotransferase 14): exacerbates, IMP PMID:26586562
- Egr1 (early growth response 1): ISO PMID:20675054
- Elane (elastase, neutrophil expressed): treatment, ISO PMID:9675307
- Epo (erythropoietin): ISO PMID:15792521
- Epor (erythropoietin receptor): ISO PMID:15792521
- Fas (Fas cell surface death receptor): IMP PMID:16202410; ISO PMID:21490053 | treatment, ISO PMID:16689665
- Fasl (Fas ligand): ISO PMID:21490053 | treatment, IMP PMID:21490053
- Fgf2 (fibroblast growth factor 2): ISO PMID:17244329
- Fgfr2 (fibroblast growth factor receptor 2): ISO PMID:28981091
- Fis1 (fission, mitochondrial 1): treatment, ISO PMID:25595990
- Hmgcs1 (3-hydroxy-3-methylglutaryl-Coenzyme A synthase 1): ISO PMID:20399821
- Hspa4 (heat shock protein family A (Hsp70) member 4): IEP PMID:21787762
- Il6 (interleukin 6): ISO PMID:30327453
- Itgam (integrin alpha M): treatment, ISO PMID:19457130
- L1cam (L1 cell adhesion molecule): IMP PMID:21671795
- Mir17 (microRNA 17): treatment, ISO PMID:31115018
- Mt2 (metallothionein 2): IEP PMID:15592854
- Nos3 (nitric oxide synthase 3, endothelial cell): treatment, ISO PMID:29323048
- Plat (plasminogen activator, tissue): ISO from CTD PMID:12227717
- Tnf (tumor necrosis factor): ISO from CTD PMID:15135227
- Tnfrsf1a (tumor necrosis factor receptor superfamily, member 1a): ISO PMID:21224756
- Tnfrsf1b (tumor necrosis factor receptor superfamily, member 1b): ISO PMID:21224756
